Organism: Aspergillus nidulans FGSC A4
Source: Gene Ontology annotations
Aspect: biological process
Evidence codes: IEA electronic annotation

Genes annotated directly (2):
- ANIA_02238 (putative DnaJ domain protein Psi): involved in, IEA
- ANIA_07721 (translocon subunit SEC61): involved in, IEA

GO term: misfolded protein transport
The directed movement of misfolded proteins in a cell, including the movement of proteins between specific compartments or structures within a cell.
Identifier: GO:0070843
Parent terms: is a intracellular protein transport
